Organism: Homo sapiens
Source: Enrichr library Rummagene transcription factors
Set type: gene sets mined from supplementary tables of open-access papers
Resource: https://rummagene.com/

Genes (250):
ACTR3, ADAR, ANKRD10, ARF3, ARF6, ARL13B, ARL6IP1, ARPC1B, ARPC5, ATG3, ATP5F1A, ATP5PF, B2M, BCL2, BUB1B, CALR, CBX3, CBX5, CD6, CDCA8, CDK6, CDKN1B, CDR2, CENPB, CFL1,
CHST2, CHSY1, CKS1B, CLIC1, COX4I1, COX7C, CPNE1, CRKL, CTBP1, CTDNEP1, CYCS, DCAF7, DCUN1D5, DDA1, DUSP2, DUSP5, DYRK1A, EEF1AKMT2, EGR1, EIF1, EIF4G1, EIF4G2, EIF5, EIF5A, EIF5AL1,
ELOC, ENO1, EP300, ERH, FEM1A, FMC1, FMC1-LUC7L2, GAR1, GNAI2, GNAS, GNL1, GOPC, GSPT1, GUK1, H1-10, H1-2, H1-4, H1-5, H2AC18, H2AC19, H2AC20, H2AC4, H2AC7, H2AC8, H2AX,
H2AZ1, H2BC11, H3-3A, H3-5, H3C13, H3C14, H3C15, H4C1, H4C11, H4C12, H4C13, H4C14, H4C15, H4C16, H4C2, H4C3, H4C4, H4C5, H4C6, H4C8, H4C9, HDGF, HDHD5, HEXIM1, HMGB1,
HMGB2, HMGN2, HNRNPA0, HNRNPA2B1, HNRNPAB, HNRNPC, HNRNPCL1, HNRNPCL2, HNRNPCL4, HNRNPH1, HNRNPL, HSPA5, ICMT, ILF3, ITM2B, JUND, KBTBD2, KDM5A, KRT10, LAMTOR1, LAMTOR5, LARP4B, LAT, LEF1, LMAN2,
LMNB1, LSM2, MAP2K3, MAP4K4, MAP7D1, MARK2, MAT2B, MAZ, MBD3, MEPCE, MGAT2, MIDN, MKI67, MORF4L1, MORF4L2, MRPL3, MRPS16, MTA2, MYB, MYL12A, MYL12B, NABP2, NDFIP1, NIPBL, NME1-NME2,
NME2, NME2P1, NR4A1, NUCKS1, NUCLEOLIN, OGA, PAK2, PATZ1, PBX2, PCBP1, PDS5A, PFKP, PFN1, PHC2, PHF14, PIM3, PIP5K1A, PKM, PMAIP1, PPP1CC, PPP2CB, PPP4C, PPP4R2, PPP6R1, PRDX1,
PSMD14, PTMA, PTP4A2, RAC1, RAN, RBM12, RBM17, RBM39, RHOA, RILPL2, RMND5A, RNF34, RPS27L, RTN4, SARAF, SDF4, SESN2, SET, SETSIP, SF1, SF3B4, SH3BGRL3, SHF, SLC25A36, SLC7A5,
SMAD4, SNRPB, SNRPD1, SNRPF, SOX4, SRRM2, SRSF3, SRSF9, SSB, SSBP1, SSNA1, STIP1, STK11, STK17B, SUGT1, SYNCRIP, TAF1D, TAOK2, TBL1XR1, TLE3, TMEM160, TMPO, TMSB4X, TPX2, TRA2B,
TRIM28, TUBB, TYMS, U2AF2, UBALD2, UBE2G1, UBE2I, UBE2K, UBE2N, UBE2NL, UBE2R2, UBE2S, UBE3A, UBL5, UBXN6, UGCG, USP1, VAPA, VCP, VGF, VIM, YRDC, YWHAZ, ZFAND5, ZNF202

Set: PMC8758144-elife-74272-supp3.xlsx-AP1 REP2-GeneName JUN
Study: PMC8758144
